Term: pancreatic cancer cell
Species: Homo sapiens
Database: TISSUES (Jensen lab), knowledge channel; confidence from 1 to 5
Description: Pancreatic cancer is a disease in which malignant (cancer) cells are found in the tissues of the pancreas.
Identifier: BTO:0000584
Parent terms: is a adenocarcinoma cell
Child terms with annotated genes: insulinoma cell (27)
Aspect: BrendaTissueOBO

Genes annotated directly: confidence 4, UniProtKB-RC (27):
- CAMK2B (calcium/calmodulin dependent protein kinase II beta)
- CAMK2D (calcium/calmodulin dependent protein kinase II delta)
- EMC10 (ER membrane protein complex subunit 10)
- GLP1R (glucagon like peptide 1 receptor)
- GNAL (G protein subunit alpha L)
- KCNA5 (potassium voltage-gated channel subfamily A member 5)
- KCNJ6 (potassium inwardly rectifying channel subfamily J member 6)
- MAPK8IP1 (mitogen-activated protein kinase 8 interacting protein 1)
- MAPK8IP2 (mitogen-activated protein kinase 8 interacting protein 2)
- PAX4 (paired box 4)
- PCSK2 (proprotein convertase subtilisin/kexin type 2)
- PTPRN (protein tyrosine phosphatase receptor type N)
- ZBTB17 (zinc finger and BTB domain containing 17)
- ZBTB35 (zinc finger and BTB domain containing 35)
- ZKSCAN1 (zinc finger with KRAB and SCAN domains 1)
- ZNF132 (zinc finger protein 132)
- ZNF133 (zinc finger protein 133)
- ZNF134 (zinc finger protein 134)
- ZNF135 (zinc finger protein 135)
- ZNF136 (zinc finger protein 136)
- ZNF138 (zinc finger protein 138)
- ZNF140 (zinc finger protein 140)
- ZNF141 (zinc finger protein 141)
- ZNF142 (zinc finger protein 142)
- ZNF143 (zinc finger protein 143)
- ZNF154 (zinc finger protein 154)
- ZNF155 (zinc finger protein 155)
